SLC22A8 (Homo sapiens): relations recorded in curated interaction databases

SLC22A8 interacts with ABHD17B (BioGRID) [PMID 33961781]; ATL3 (BioGRID) [PMID 33961781]; CD320 (BioGRID) [PMID 33961781]; EPHA5 (BioGRID) [PMID 33961781]; FAM91A1 (BioGRID) [PMID 33961781]; GK (BioGRID) [PMID 33961781]; HLA-C (BioGRID) [PMID 33961781]; HNRNPCL2 (IntAct/BioGRID) [PMID 30021884]; HSPA5 (IntAct/BioGRID) [PMID 30021884]; MTFP1 (BioGRID) [PMID 33961781]; MTX3 (BioGRID) [PMID 33961781]; MYC (BioGRID) [PMID 35013218]; NDFIP1 (BioGRID) [PMID 33961781]; NEDD4 (BioGRID) [PMID 28608480]; NEDD4L (BioGRID) [PMID 26651153]; NOMO1 (BioGRID) [PMID 33961781]; ORMDL1 (BioGRID) [PMID 33961781]; SAMM50 (BioGRID) [PMID 33961781]; SLC25A46 (BioGRID) [PMID 33961781]; TMUB2 (BioGRID) [PMID 33961781]; TVP23C (BioGRID) [PMID 33961781].